Organism: Homo sapiens
Source: TISSUES (Jensen lab), knowledge channel; confidence from 1 to 5
Aspect: BrendaTissueOBO

Genes annotated directly: confidence 4, UniProtKB-RC (7):
- BLTP1 (bridge-like lipid transfer protein family member 1)
- ETV1 (ETS variant transcription factor 1)
- GIN1 (gypsy retrotransposon integrase 1)
- PUS7L (pseudouridine synthase 7 like)
- RCL1 (RNA terminal phosphate cyclase like 1)
- SLC30A6 (solute carrier family 30 member 6)
- ZNF28 (zinc finger protein 28)

Term: seminoma cell
A type of cancer of the testicles. Seminomas may spread to the lung, bone, liver, or brain.
Identifier: BTO:0004210
Parent terms: is a testicular cancer cell
